abnormal neuronal migration
Mus musculus (genes given as human orthologs), Harmonizome dataset MPO Gene-Phenotype Associations

An abnormality resulting from an anomaly of neuronal migration, i.e., of the process by which neurons travel from their origin to their final position in the brain. (Human Phenotype Ontology, HP_0002269)

Link: http://www.informatics.jax.org/searches/Phat.cgi?id=MP:0006009
Set type: phenotype
Association: gene-phenotype associations from phenotyping studies of knockout mice
Measurement: association by various assays depending on phenotype

Genes (86):
MAPK8IP3, APC2, TRIO, DRD2, ITGA5, LRP8, LMNB2, FKRP, OLIG2, VEGFA, FGF2, NDE1, PLXNA2, ASCL1, NRP1, ZBTB18, NRP2, SEMA4C, SOX1, RELN, ITGA6, CADPS2, TP53BP2, RNF7, FEZF1,
GLI3, KIF14, STK25, NTRK2, PLAUR, GNPAT, PLXNB2, LHX5, SEMA3F, ARFGEF2, PEX7, TUBA1A, CCKAR, CDKN2C, APAF1, MAP3K12, UNC5D, CELSR3, POMK, DRD1, ADGRG1, OLIG3, FBXO45, CNTNAP2, YWHAE,
EGR2, UNC5C, ARX, ROBO1, ASTN1, CRMP1, LMNB1, MDGA1, PAK4, ERBB3, GFRA3, FKTN, PSEN1, MYH10, CCDC88A, MBOAT7, EFNA5, FLRT2, NEUROG2, LHX6, CDKN1B, KAT6B, ASS1, SIM1, PITX2,
KIF2A, TOP2B, PLXNC1, CEND1, FGF13, DGCR8, DYNC1LI1, SDCCAG8, DAB1, PAFAH1B1, PIP5K1C
